Set: regional abnormality of skin
Species: Homo sapiens
Database: Harmonizome dataset HPO Gene-Disease Associations
Description: An abnormality of the skin that is restricted to a particular body region. (Human Phenotype Ontology, HP_0011356)
Link: http://compbio.charite.de/hpoweb/showterm?id=HP:0011356
Set type: phenotype
Association: gene-phenotype associations by mapping disease genes to disease phenotypes
Measurement: association by data aggregation

Genes (192):
A2ML1, AAAS, ABCC9, ABCD3, ADAM17, AIP, AKT1, AMACR, ANKRD11, ARID1A, ARID1B, ASXL1, ATP2A2, ATP6V0A2, ATR, B3GLCT, B4GALT7, BAZ1B, BHLHA9, BMP4, BRAF, CCBE1, CD151, CD96, CHD7,
CHRNA1, CHRND, CHRNG, CHST3, CLIP2, COG6, COL7A1, CREBBP, CTSC, DDX11, DHCR7, DHODH, DIS3L2, DOCK6, DOK7, DPAGT1, DSP, EFNB1, EHMT1, ELN, EPHX1, ERCC6, ESCO2, EXT1, EYA1,
EZH2, FERMT1, FGD1, FGF9, FGFR2, FGFR3, FIG4, FKBP10, FNBP4, G6PC3, GATA1, GDF5, GJB2, GJB6, GPC6, GTF2I, GTF2IRD1, HDAC4, HDAC8, HOXA13, HPGD, HRAS, IFT122, IRF6, ITGA6,
ITGB4, KANSL1, KAT6B, KCNJ8, KDM6A, KMT2D, KRAS, KRT1, KRT10, KRT14, KRT16, KRT17, KRT5, KRT9, LIFR, LIMK1, LMX1B, LRP4, MAP2K1, MAP2K2, MBTPS2, MED12, MYH3, NAA10, NBAS,
NECTIN1, NIPBL, NOG, NRAS, OFD1, PAX1, PEPD, PEX1, PEX10, PEX11B, PEX12, PEX13, PEX14, PEX16, PEX19, PEX2, PEX26, PEX3, PEX5, PEX6, PHGDH, PIEZO2, PIGL, PLEC, PLOD1,
PLOD2, PLOD3, PSAT1, PTCH1, PTCH2, PTEN, PTPN11, RAB3GAP1, RAB3GAP2, RAB40AL, RAD21, RAF1, RAPSN, RB1, RBM10, RFC2, RHBDF2, RIN2, RIPK4, RIT1, RNU4ATAC, ROR2, RPS6KA3, SALL4, SEMA3E,
SERPINB7, SETBP1, SIX6, SLC16A2, SLC39A13, SLC39A4, SLURP1, SMARCA4, SMARCAD1, SMARCB1, SMARCE1, SMC1A, SMC3, SMOC1, SOS1, SOX11, SPECC1L, STAT3, SUFU, TBL2, TBX2, TBX4, TCF12, TCF4, TFAP2A,
TNNI2, TNNT3, TP63, TPM2, TRPS1, TSC1, TSC2, TWIST1, UBA1, UBE2A, UBR1, VPS13B, WNK1, WNT10A, WNT7A, XYLT1, ZNF469
